GO term: collagen fibril organization
Species: Xenopus laevis
Database: Gene Ontology annotations
Description: Any process that determines the size and arrangement of collagen fibrils within an extracellular matrix.
Identifier: GO:0030199
Synonyms: collagen fibril organisation; fibrillar collagen organization
Parent terms: is a extracellular matrix organization
Aspect: biological process
Evidence codes: ISS sequence or structural similarity

Genes annotated directly (1):
- loxl2.L (lysyl oxidase like 2 L homeolog): acts upstream of or within, ISS
